cellular lipid metabolic process (GO:0044255)
Rattus norvegicus, miEAA, GO Annotations indirect mature

microRNAs (2):
- rno-miR-29a-3p
- rno-miR-9a-5p
